Organism: Canis lupus familiaris
Source: miRDB v6.0
Method: targets predicted by MirTarget, scored from 50 to 100; a score above 80 is most likely real

Predicted targets, score 90 to 100 (1):
- PSMD11 (proteasome 26S subunit, non-ATPase 11)

microRNA: cfa-miR-8882
